DIHYDROTANSHINONE I
Homo sapiens, Probes & Drugs

Targets (14):
- GDI1 (GDP dissociation inhibitor 1): biochemical pActivity 4.97
- MEN1 (menin 1): biochemical pActivity 4.75
- KMT2A (lysine methyltransferase 2A): biochemical pActivity 4.75
- PTPN11 (protein tyrosine phosphatase non-receptor type 11): biochemical pActivity 5.41
- EPAS1 (endothelial PAS domain protein 1): cellular pActivity 5.66
- ACHE (acetylcholinesterase (Yt blood group)): biochemical pActivity 6.0
- KDM1A (lysine demethylase 1A): biochemical pActivity 4.8
- ELAVL1 (ELAV like RNA binding protein 1): biochemical pActivity 7.17
- FBXO3 (F-box protein 3): biochemical pActivity 5.15
- PTPN6 (protein tyrosine phosphatase non-receptor type 6): biochemical pActivity 5.43
- REP: cellular pActivity 6.23
- HIF1A (hypoxia inducible factor 1 subunit alpha): cellular pActivity 5.66
- CES2 (carboxylesterase 2): biochemical pActivity 6.34
- AKR1B1 (aldo-keto reductase family 1 member B): biochemical pActivity 5.92
